Organism: Homo sapiens
Source: Enrichr library COVID-19 Related Gene Sets 2021
Set type: gene sets from coronavirus studies: infection signatures, host interactors and screen hits
Resource: https://maayanlab.cloud/covid19/

Genes (233):
SLIRP, EIF5B, SLC4A1AP, EEF2, RRAS2, PPIL4, PPP6R3, NMD3, SPIRE1, PDCD5, VPS35, SRF, PLEKHA5, SRRM1, MADD, RBM15, NUMA1, CDC26, EIF4G1, MSI1, SAE1, PLEC, HSPB1, KIF1A, EZH2,
BAZ1B, XPC, SAP30, CCZ1, RPL22L1, FRMD6, ERCC5, IGF2R, SYNE2, LEO1, RRP7A, HSF1, PHF6, CTR9, ZMYM2, DCLK1, WDR13, CNOT12, CCDC12, SLC18A3, TAF12, VGF, SETD2, HUWE1, CDK13,
RANBP3, PYGL, RREB1, PRP4K, DDX55, MAP1B, WASHC2C, PCBD1, SRRM2, MAP3K2, RETREG3, ANP32D, SUV39H2, RNF2, DDX24, DPYSL2, HDAC2, HIRIP3, SF3B2, RANBP2, RETREG2, VIRMA, HERC2, TLN1, MCM7,
PSMA3, SCAF1, MACF1, SUZ12, RNASEH1, ARRB1, SLC16A1, SORT1, NOP56, OXSR1, BZW1, CTNNA1, PTK7, BCLAF1, CEBPZ, RCC1, ALDH1A1, ZBTB7A, UBAC1, HSP90AB1, FIP1L1, PPM1B, STK3, EFR3A, USP39,
RBM34, MYO18A, LRWD1, PUM2, TBC1D14, TNFAIP1, TXNL1, DDX54, SPIRE2, OSTF1, BCKDHA, HNRNPK, IWS1, WDHD1, NUCKS1, DNMT1, NAP1L4, USP28, ATG2B, BRD1, RCAN1, EEPD1, GBF1, WDR55, SUGP1,
STARD13, CHD1, TRIP12, STK25, BYSL, MYH9, PGRMC1, TOP2A, ARHGEF28, MDC1, PID1, SKP1, PDS5B, PRKDC, RALY, SUPT6H, HMGA1, STK4, MFAP1, CDK12, AKAP12, BRAF, SH3KBP1, CYBRD1, KDM2B,
UBXN7, ZNF316, R3HDM1, AKAP10, TIMELESS, WASHC2A, RPS28, DPYSL3, MATR3, PHIP, UTP20, STK10, PACSIN3, KAT5, WDR70, CD2BP2, ZDHHC23, UBE4B, STK24, PKM, DPF2, RSF1, SNIP1, CPSF3, POLR3E,
NCAPG, RBM17, ABCF1, SSRP1, TRA2B, TP53BP1, KIAA1143, TKT, MPHOSPH10, TFPT, CDH6, CD2AP, SAC3D1, FNBP1L, GARS1, TJP1, PRPF6, KIAA0930, CHD3, PDCL3, HDAC1, ATP13A3, PPIA, HNRNPUL1, PPIG,
USF1, BOP1, RBM8A, SSB, NPM1, KDM2A, ZBTB21, LARP7, OGFR, PEA15, RALGAPA2, HNRNPA2B1, MCM4, GPATCH8, NUP214, BIVM, RHBDF2, DKC1, ELAC2, DDX18, PHKA1, EIF2AK4, ACIN1, SAFB, NIBAN1,
THRAP3, VCL, ZMYND8, SEPTIN2, SMG8, SURF2, CCZ1B, CCNH

Gene set: 235 proteins up-regualated in SARS-CoV-2 infected cells from Bouhaddou et al. 2020
